Organism: Homo sapiens
Source: Enrichr library ARCHS4 TFs Coexp
Set type: genes whose expression correlates most with the named gene across public RNA-seq samples
Resource: http://amp.pharm.mssm.edu/archs4

Genes (299):
RP11-466F5.6, ZSCAN20, PTGES3L, RP11-556O9.3, RP11-294O2.1, MILR1, STAG3L3, AACSP1, MTCO2P12, MARCHF9, HLA-DPB1, CCNB3P1, PCDHB2, USE1, FAM32A, C6orf141, NUTF2P2, CEP126, CTD-2086L14.1, CLEC10A, AP006285.2, CHMP1A, RBM28, SCLY, ZNF575,
LINC02210, LRRC74BNL, EXOC3L2, CTD-2542C24.2, AC083899.1, KLHL26, H3P6, SYCE1L, TMEM121, EFCAB5, NLGN1, PKD1L2, LRMDA, RP11-345K20.2, KCNE1, CATSPERD, ADHFE1, ATP5MC2P3, SLC25A35, GNRHR2, CAMK1D, RP11-656G20.1, IGHEP2, P2RX5-TAX1BP3, BMS1P4,
RPL39P38, RCCD1, GFOD2, H2AZ2, OXLD1, DENND6B, HPS1, ZBTB16, DHRSX, RP11-306I1.1, WASHC2FP, SVOP, RPL31P12, LYRM9, ABCB9, ZNF470, HHAT, AL132640.1, GUSBP2, TUBAP2, CFAP91, TAF3, NDUFAF1, AP006285.1, AHSP,
RP11-347C12.1, PRSS40A, SPIB, ELOCP33, LASP1NB, GRIK1, REEP2, F8A1, ILKAP, TMEM175, RPS18P9, SHF, AC024937.4, RP11-483G21.3, FBXL8, RPS15AP17, RP11-546B8.1, RARRES2P4, RP11-492I2.1, RP11-341D18.2, HSPE1P13, ARL11, RP4-657E11.10, ACBD6, PGBD5,
C12orf43, ZNF580, RP11-545M17.2, CTD-2568A17.1, CASP16P, HERC2P9, RRP7BP, RP11-74M13.4, GAL3ST4, ZNF70, RP4-785G19.2, RP1L1, ZNF618, AGAP10P, C3orf62, RP11-543B16.1, GALNT16, ZNF764, ANKDD1A, SPRYD4, ADAM29, PTPN5, ZDHHC24, C2orf81, OPRM1,
RP11-331F4.1, C1QTNF2, CATSPERG, HERC2P5, AMD1P4, WTAPP1, CH17-39B16.2, IFT27, RP5-859M6.1, PLXNA3, KRT8P30, RPL35P8, ADAMTSL3, PHKG2, BICRA, CTD-3236F5.1, KCTD8, STOML1, RP11-339B9.1, CTC-281F24.3, CCDC38, IFIT1B, CTB-167G5.6, SNX15, TMEM39B,
CACNB3, SULT1C4, ZNF205, AC017079.4, IFTAP, AP002381.2, TMEM121B, RP11-169L17.3, ZNF396, SCRT2, GHRL, LUC7L3, NIM1K, TRIM46, LRTOMT, TRIM73, ZNF347, WDR83, KRT42P, C12orf76, SUMO2P10, MCRIP1, ENDOV, IRAK1BP1, SHC1P2,
RP4-682E18.1, C2orf92, DEAF1, RP11-158N24.1, IFT38, GJD2, ORAI2, EBAG9P1, ZNF444, CALCA, FRMD1, ELOF1, SPSB4, NSUN3, CTD-2521M24.4, TCTN1, AP000347.2, HOOK2, CCDC159, BMS1P12, DRAXIN, ZNF385C, TMEM160, CABP7, UQCRFS1P1,
FOXL2, MUS81, SCAMP4, CDKL2, CARD14, HCAR1, AL645728.1, COL9A1, PCDHGA6, TIMM44, DAGLB, RP11-568G11.4, ORAI3, MUM1, ODCP, AC010886.2, RAB3D, AC079150.2, ATAT1, TMIGD2, YJU2B, KBTBD6, DOCK8-AS1, ABHD14A, BARHL2,
PPP1R37, GS1-44D20.1, NOTO, CTD-3092A11.1, MB21D2, OVCH2, TRAPPC5, TUBA1A, FAHD2A, WDR73, LHX2, AC007386.3, GRAMD4P3, ANKRD36, ZNF716, KIAA2012, PRORY, ESRRG, HSD11B1L, VDAC1P6, POMT2, RP11-147I11.1, LBHD1, AL354828.2, NCMAP,
PEX10, HCRTR1, AC156455.2, AF146191.1, TERB1, RP11-153M7.3, AP000619.5, RUVBL2, MTG1, SPDYE9, PRSS27, SDCCAG8, MAB21L3, PEX6, RP11-435I10.4, CCDC24, P2RX4, CFAP74, GPX1P1, AC098614.2, SPDYE11, RPL14P3, CH17-64J14.6, ZNF582, TMEM105,
OR10AD1, DCP1A, STXBP5L, SMIM10L1, MYO18A, AC079922.2, MBD5, BRD10, VWA5B1, DHRS1, SRRM3, ZNF783, TARM1, TANGO2, RPS15AP40, PPP1R3G, TMPRSS5, ABCC10, MESP1, CFAP92, NPIPA1, LL0XNC01-16G2.1, CD74, COQ8B

Gene set: ZNF497 human tf ARCHS4 coexpression
